Organism: Drosophila melanogaster
Source: Gene Ontology annotations
Aspect: biological process
Evidence codes: IBA biological aspect of ancestor

Genes annotated directly: involved in, IBA (6):
CG6962, CG9394, CG3942, CG18135, CG2818, CG11619

Further genes annotated to more specific terms (2):
- CG1309 (uncharacterized protein)
- CG15111 (uncharacterized protein)

GO term: glycerophospholipid catabolic process
The chemical reactions and pathways resulting in the breakdown of glycerophospholipids, any derivative of glycerophosphate that contains at least one O-acyl, O-alkyl, or O-alkenyl group attached to the glycerol residue.
Identifier: GO:0046475
Synonyms: glycerophospholipid breakdown; glycerophospholipid catabolism; glycerophospholipid degradation; phosphoglyceride catabolic process; phosphoglyceride catabolism
Parent terms: is a glycerophospholipid metabolic process; is a phospholipid catabolic process; is a glycerolipid catabolic process
Child terms with annotated genes: phosphatidylserine catabolic process (2)
